# lung cancer (part 2 of 3)

Organism: Rattus norvegicus
Source: Rat Genome Database disease ontology annotations
Further genes annotated only to more specific terms: 1058
Evidence codes: IAGP association of genotype and phenotype; IEP expression pattern; IMP mutant phenotype; ISO sequence orthology; ISS sequence or structural similarity

A respiratory system cancer that is located in the lung.

Genes annotated directly, continued:
- Slc22a18: ISO from ClinVar; ISO from OMIM
- Slc25a22: ISO from ClinVar PMID:25741868
- Slc25a46: ISO from ClinVar PMID:25741868
- Slc26a3: ISO from ClinVar PMID:28492532
- Slc35a2: ISO from ClinVar PMID:25741868
- Slc39a13: ISO from ClinVar PMID:28492532
- Slco1b2: ISO PMID:25625007
- Smad3: ISO from ClinVar PMID:21515830
- Smad4: ISO from ClinVar PMID:21515830
- Smad9: ISO from ClinVar PMID:21515830
- Snx10: ISO from ClinVar PMID:25741868
- Sod2: ISO PMID:15213518
- Sos1: ISO from ClinVar PMID:10675333
- Sox30: ISO PMID:25435374 | exacerbates, ISO PMID:25435374
- Sox9 (SRY-box transcription factor 9): ISO from ClinVar; ISO PMID:31221478 | disease progression, ISO PMID:31221478
- Sp110: ISO from ClinVar PMID:25741868
- Spag1: ISO from ClinVar PMID:25741868
- Sparc: ISO from ClinVar PMID:25741868
- Sptan1: ISO from ClinVar PMID:25741868
- Sptbn2 (spectrin, beta, non-erythrocytic 2): ISO from ClinVar PMID:25741868
- Srsf6: ISO PMID:23132731
- Stac3: ISO from ClinVar PMID:25741868
- Stap1: ISO from ClinVar PMID:25741868
- Stat1: ISO from ClinVar PMID:25741868
- Stat3: ISO from ClinVar PMID:28492532
- Stim1: ISO from ClinVar | ameliorates, ISO PMID:27863410
- Stra6: ISO from ClinVar PMID:28492532
- Sult1a1: ISO from ClinVar; ISO PMID:14688021
- Sun2: ISO from ClinVar PMID:25741868
- Syt2: ISO from ClinVar PMID:25741868
- Szt2: ISO from ClinVar PMID:25741868
- Taf1: ISO from ClinVar PMID:25741868
- Taf15: ISO from ClinVar PMID:25741868
- Taldo1: ISO from ClinVar PMID:25741868
- Tbc1d24: ISO from ClinVar PMID:16199547
- Tbc1d8b: ISO from ClinVar PMID:25741868
- Tbk1 (TANK-binding kinase 1): ISO from ClinVar PMID:25741868
- Tbx6: ISO from ClinVar PMID:28492532
- Tbxas1: ISO from ClinVar PMID:25741868
- Tctn1: ISO from ClinVar PMID:25741868
- Tecpr2: ISO from ClinVar PMID:25741868
- Tert (telomerase reverse transcriptase): ISO from ClinVar; ISO PMID:10969652
- Tfg: ISO from ClinVar PMID:25741868
- Tgm1: ISO from ClinVar PMID:10914678
- Thada: ISO from ClinVar PMID:25741868
- Tlr7: ISO from ClinVar PMID:25741868
- Tmem237: ISO from ClinVar PMID:25741868
- Tmem67 (transmembrane protein 67): ISO from ClinVar PMID:16199547
- Tnc: ISO from ClinVar; ISO PMID:16928692
- Tnfaip3: ISO from ClinVar PMID:25741868
- Tnfrsf1a: ISO from ClinVar PMID:25741868
- Tnni2: ISO from ClinVar PMID:25741868
- Tnxb: ISO from ClinVar PMID:23620400
- Top2b: ISO from ClinVar PMID:28492532
- Tp53: ISO from ClinVar PMID:10713666
- Tp53bp2: ISO from ClinVar PMID:28492532
- Tp63: ISO from ClinVar; ISO PMID:29193083
- Tp73: ISO PMID:11139314 | susceptibility, ISO PMID:32063627
- Trappc9: ISO from ClinVar PMID:25741868
- Triobp: ISO from ClinVar PMID:25741868
- Trmu: ISO from ClinVar PMID:25741868
- Trpc4: susceptibility, ISO PMID:27617218
- Trpc7: susceptibility, ISO PMID:27617218
- Trpv4: ISO from ClinVar PMID:25741868
- Tsc2: ISO from ClinVar PMID:25741868
- Tspan7: ISO from ClinVar PMID:25741868
- Ttn (titin): ISO from ClinVar PMID:24033266
- Ttr: disease progression, ISO PMID:20964562 | sexual dimorphism, ISO PMID:17683510
- Txn2: ISO from ClinVar PMID:28492532
- Txnl4a: ISO from ClinVar PMID:25741868
- Uba1: ISO from ClinVar PMID:25741868
- Ubr4: ISO from ClinVar PMID:25741868
- Uros: ISO from ClinVar PMID:25741868
- Ush1c: ISO from ClinVar PMID:25741868
- Usp18 (ubiquitin specific peptidase 18): ISO from ClinVar PMID:25741868
- Utp4: ISO from ClinVar PMID:28492532
- Vcl: ISO from ClinVar PMID:17576681
- Vps33a: ISO from ClinVar PMID:25741868
- Vps33b: ISO from ClinVar PMID:25741868
- Vps45: ISO from ClinVar PMID:25741868
- Vwf (von Willebrand factor): ISO from ClinVar PMID:11057846
- Wdr37: ISO from ClinVar PMID:25741868
- Wfs1: ISO from ClinVar PMID:12955714
- Wnk4: ISO from ClinVar PMID:25741868
- Wrn (WRN RecQ like helicase): ISO from ClinVar PMID:28492532
- Wt1: ISO PMID:27821145
- Xdh: ISO from ClinVar PMID:25741868
- Xpc: ISS from MouseDO | susceptibility, ISO PMID:15700316
- Xrcc1 (X-ray repair cross complementing 1): onset, ISO PMID:25584213 | severity, ISO PMID:17952468 | susceptibility, ISO PMID:16652158; ISO PMID:17531525; ISO PMID:19061777; 3 more
- Xrn2 (5'-3' exoribonuclease 2): susceptibility, ISO PMID:19915612
- Zc3h4: ISO from ClinVar PMID:25741868
- Zfhx3: ISO from ClinVar PMID:25741868
- Zfyve26: ISO from ClinVar PMID:25741868
- Zfyve27: ISO from ClinVar PMID:16826525

Genes annotated directly: ISO from ClinVar (5076):
Rab24, Ccnl2, Psmd3, Tbc1d4, Rgs2, Clspn, Apeh, Afmid, Patj, Zbtb40, Cxadr, Rgs9, Nhp2, Lrp6, Pef1, Flt4, Bpifa2, Prmt5, Pfkfb2, Mfsd1, Sfpq, Ppm1a, Crtc2, Gpr180, Usp4,
Gnl1, Arhgap29, Pprc1, Retreg2, Cnot4, Cldn19, Far1, Bltp1, Ikbke, Tmem209, Snx19, Ltap1, Trappc6b, Ceacam6, Tbc1d14, Farp2, Adgrd1, Fibcd1, Polr2a, Focad, Plxnb1, Aldh3b1, Nrxn1, Ndufb8, Saal1,
Asic4, Acin1, Il36rn, Ccdc136, Nlrp12, Hsdl2, Ppl, Prlr, Ddx11, Scpep1, Pdia2, Mlxipl, Carmil3, Slc35f2, Sfi1, Znhit3, Tgs1, Tomm34, Zbtb14, Chd9, Sv2a, Sipa1l1, Zfp407, Syn3, Ube2c,
Setd5, Rnf6, Sgpp2, Fcho1, Hpcal4, Rpe65, Slc6a7, Slc5a9, Polq, Ankle1, Prdm10, Gtf2ird1, Rasl12, Vps13b, Orai2, Slu7, Cadm4, Osbp, Ankrd10, Nedd1, Dnah3, Arvcf, Capn7, Cep70, Aqp5,
Map7d3, Edem1, Map4k4, Mapk11, Ctnnd2, C3h9orf78, Kmt2c, Ccdc150, Ttll11, Clock, B4galt7, Ndufb5, Selenof, Eftud2, Tktl1, Myf6, Mad1l1, Mplkip, Morf4l1, Reep4, Rce1, Kics2, Nln, Oxsr1, Kcnk10,
Syce2, Ptprh, Krt13, Ubald2, Rnps1, Nadk, Gsap, Fam76b, Ankrd24, Rgl1, Plscr5, Cntln, Chid1, Abtb3, Map4k1, Sytl3, Crls1, Hdc, Aldh3b2, Eda2r, Mical2, Gucy1a1, Eif2ak3, Ckap5, Lepr,
Akt2, Utp20, Dap3, Dapk1, Ascc2, Hspa4l, Abcg1, Tnfaip2, Nvl, Smc3, Phldb3, Epn3, Flcn, Prom1, Otub1, Ect2, Atg4a, Cyp4f18, G3bp1, Ivns1abp, Hbs1l, Tulp3, Eif3a, Fbn1, Lmtk2,
Mcm2, Itga1, Ermap, Cfb, Pla2r1, Fos, Boll, Cacna1a, Prkg2, Jmjd8, Zap70, Zfx, Lsm2, Snx9, Arhgap45, Kiaa0586, Wdr43, Fn3krp, Avpr1a, Mcf2l, St18, Lemd3, Cdh2, Vps26b, Wnt7b,
Dhx35, Musk, Cog2, Bdh2, Lsm5, Cul4a, Mtap, Agpat5, Mapk3, Cdc7, Aoc1, Hsp90aa1, Sec24a, Cfap61, Polrmt, Irf6, Polr3b, Isoc1, Rpl7a, Nsmce1, Ptpro, Tspyl2, Riok3, Cpo, Atp9b,
Xrn1, Rnf121, Krt86, Cuedc1, Sdha, Steap2, Zfp583, Vcf1, Nit2, Tubgcp5, Tars1, Ift57, Eeig1, Sema5a, Ints8, Stard7, Stambp, Ebf1, Cul9, Cfap52, Dpysl2, Glb1, Sez6l2, Axdnd1, Cyfip2,
Tmem254, Cnn1, Mertk, Plac8, Prtg, Nol9, Slc8a3, Colec11, Txndc16, Drc9, Ppargc1b, Impdh2, Ern1, Mrpl16, Rtkn, Sh3d19, Naaladl1, Epb41l1, Rfc1, Gpd2, Ralgps1, Ube3c, Abhd11, Pctp, Atf6,
Uxs1, Mlf1, E2f3, Hnrnpr, Sema5b, Tshz2, Asic2, Chmp6, Sbno2, Ptpre, Nudt13, Kcnt2, Tns2, Pld3, Ankrd53, Selenoo, Dido1, Pif1, Ptprz1, Acly, Pfkm, Serp1, Efemp2, Arhgef28, Ptpra,
Arih2, Cplane1, Wdr36, Col16a1, Niban1, C17h9orf153, Gsdmd, Grin3a, Hk3, Nagpa, Runx3, Slc7a1, Khdrbs1, Mpdz, Sf1, Atg2a, Polr3d, Chd2, Suz12, Agr2, Tle3, Pdrg1, Kri1, Rcbtb2, Rnf207,
Sc5d, Fam184b, Tmem222, Vrk3, Chl1, Alox15, Phf19, Vps51, Prpf40b, Ctu2, Impa2, Nae1, Crtac1, Ube4a, Rpl3, Naa16, Mdk, Ache, Ap3b1, Ccdc30, Rbm48, Sorcs2, Atp6v0a4, Myo1c, Gfra1,
Cdc23, Ppm1m, Rpl27, Tars2, Msr1, Pcdh17, Nudt21, Nars2, Vcp, Smchd1, Rpl23, Nhej1, Birc6, Kcnq5, Pdk1, Klhdc8b, Mcee, Tcf3, Htr7, Sorbs3, Tgfbr3, Grb14, Dpf2, Sytl2, Npm1,
Snx24, Itga9, Ddx55, Mapk15, Espl1, Lgals3bp, Cntn4, Stxbp5l, Napsa, Apoe, Kcnt1, Sox13, Cntn6, Slc25a4, Mmp20, Tbx2, Abcd3, Ggh, Dot1l, Ccnk, Sack1d, St6gal2, Fxr1, Slc6a12, Zfp688,
Tarbp1, Taf4, Hhip, Nek3, Armh3, Adam17, Mob1b, Ficd, Pcsk5, Scaf1, Ranbp10, Tnfsf10, Caskin1, Shc1, Wdr27, Nup205, Ddx31, Acer3, Srsf7, Rbm28, Lyn, Ephx1, Napb, Fgf2, Dlgap5,
Mrps14, Ccdc63, Sec61a1, Lbr, Rps16, Cdc16, Dgat2l6, Gsdmc, Fryl, Rps25, Lad1, Pbx3, Abcf3, Svopl, Rftn2, Esx1, Ffar4, Nfs1, Fchsd1, Mtdh, Grik1, C14h4orf36, Cep290, Sbf1, Sgcz,
Zfhx4, Phc3, Micall1, Amy1, Tra2a, Eepd1, Sh3bp4, Dstyk, Rad54l, U2af1, Herc6, Cdca2, Cep164, Mcm3ap, Gnas, Tead4, Hacd2, Cercam, Atrx, Cfap74, Lrrc1, Kcnh5, Vps29, Ttc21b, Lyst,
Slc25a40, Rnf20, Rasa3, Lrp1, Atic, Sh3bp5l, Ttc23, Tnrc18, Sgip1, Loxl2, Ldlr, Fbxl17, Klk1c10, Intu, Slc27a3, Akap1, Actr3b, Lypd3, Zmiz2, Fes, Scube1, Psen1, Tex264, Sgcb, Brms1l,
Stk33, Icam5, Smg7, Trarg1, Mks1, Zswim2, Camk2a, Large2, Kitlg, Kmt2a, Stab2, Inpp4a, Sema3a, Wwp2, Proser1, Mprip, Pi4ka, C3h20orf144, Gtpbp3, Tssk4, Ctsf, Mrm2, Tmco1, Slc7a2, Itpkb,
Sema4c, Fam234a, Ubr5, Ca14, Mrpl49, Rgs3, Leng8, Abca13, Hdac1, Srrm2, Gnai3, Mypn, Synrg, Zfc3h1, Psmd1, Cpne4, Vps16, Bahcc1, Fhip1b, Cdadc1, Mcemp1, Styk1, Shroom2, Parp16, Crybg3,
Mrps9, Sepsecs, Ift52, Aldh3b3, Pdgfa, Ric1, Wdfy3, Txnrd2, Tnpo3, Prmt1, Traf7, Ttc12, Dnm1l, Canx, Esyt3, Abcb4, Mllt6, Ppih, Nipal1, Baat, Dhtkd1, Pkp3, Dcdc1-ps1, Mrps18b, Bltp3a,
Pde1a, Dcn, Eya2, Ttc5, Pcdh11x, Fbxo31, Taf1c, Tmem63a, Adgrg6, Vps13c, Hoxa7, Fance, Ift43, Ncapd3, Erich6, Xpnpep1, Herc1, Tomm40l, Elmo1, Idh1, Entrep3, Ahcyl1, Trpc1, Stk26, Plekhh3,
Shb, Stard4, Col7a1, Bank1, Ccs, Cdyl, Elk4, Tnk1, Mis18a, P2rx7, Prss12, Fam135a, Ccl12, Plxnb2, Sptb, Dlg3, Arnt, Tspan2, Ktn1, Hnf4g, Pdcd6ip, Carmil2, Calcoco1, Igf1r, Pard3b,
Adcy1, Per1, Lgr6, Arhgef2, Erlin1, Ksr2, Apoh, Cep95, Cenpm, Fnbp1, L2hgdh, Rabggta, Xkr5, Panx1, Gmpr2, Suco, Fbh1, Ubash3b, Sec14l1, Clcn6, Coq7, Slc9a9, Ddx20, Cct2, Prr12,
Serpinc1, Ogdhl, Rnf144b, Wdr59, Chit1, Baz2a, Tmem63b, Cracdl, Parvg, Pik3cd, Bcam, Dhx34, Map2, Gfpt1, Atg16l2, Frmd8, Eif2b2, Tm9sf2, Cenpw, Tnip1, Epc2, Scp2, Usp48, Mcm4, Cd300a,
Zfp330, Rhobtb2, Rrp12, Xirp2, Pcp4l1, Pogz, Spart, Arid3a, Sirpa, Dync1i2, Kcnk9, Nkap, Ppp1r2, Hikeshi, Cep350, Gfm1, Sec24c, St6galnac1, Lgsn, Rnd3, Phb2, Fxyd4, Gsta2, Potefam1l1, Sptbn1,
Bag6, RT1-Ba, Kif9, Tyk2, Isca2, Zfp384, Lamp2, Rbm11, Vwa8, Bcr, Mtbp, Trim16, Eif3e, Pik3c2b, Zranb2, Atrn, Tor1b, Gcdh, Hax1, Crhr2, Arhgap39, Tbce, Dsp, Ccdc172, Bend7,
Ndufa7, Nemp1, Ptpn12, Nek4, Dctn6, Ndufv2, Frem2, Napepld, Rpl18a, Phrf1, Supt20h, Flot2, Slc39a6, Cblc, Rbm17, Atp5mc3, Rab4a, Ybx2, Espn, Prkx, Tbx22, Abcc10, Tcf25, Thsd7b, Edc4,
Uri1, Asxl2, Fcgbp, Ciapin1, Krt78, Usp35, Slc23a2, Tmem207, Vps28, Nfatc3, Rrp8, Pym1, Gramd1a, Atp8b2, Syt8, Secisbp2, Ttll10, Sirt5, Dnajc19, Chrna1, Stau2, Herc2, Alpk2, Cwf19l2, Zmynd19,
Mrpl37, Bphl, Sorcs1, Bysl, Als2, Coro1b, Aldh3a1, Pigo, Foxp4, Mark1, Tle2, Defb22, Commd8, Kynu, Gramd2b, Chd3, Anln, Kdm1a, Polr2i, Trmt44, Cdh11, Srpk1, Rab2b, Hmbs, Scn2a,
Pmpcb, Zfand6, Greb1, Hmgb2, Isoc2a, Btbd7, Nit1, Slc25a33, Sds, Ifi27, Xpo6, Atad2, Mdm2, Sin3b, Spats1, Fgd2, Ptpn11, Asap2, Ccdc141, Scfd1, Caap1, Wdr81, Ints6l, Kansl1, Prag1,
Aars1, Col5a1, Zscan25, Samd4a, Dusp22, Pag1, Dhcr24, Nab2, Hars2, Zfp507, Wdfy4, Cacnb1, Plekhg6, Kdm4c, Anapc4, Ptprd, Fancg, Grm7, Aacs, Zfp516, Zeb2, Ldlrad4, Rsph1, Tmem245, Cd163,
Mtres1, Mroh5, Ddx42, Krt84, Dmtn, Bcl11a, Naa35, Inpp4b, Vta1, Ncor2, Vps26a, Nrde2, Iqsec1, Slc25a51, Ptgds, Arl8b, Trim46, Vrk2, Gatb, Slc45a4, Trpm3, Trpm7, Igfbp6, Grid1, Slc44a1,
Erc2, Srebf2, Ltbp4, Noc2l, Siglec1, Tmem164, Atp10b, Gata4, Ago3, Tcaf2, Cd151, F5, Spats2, Meis1, Cep15, Map3k19, Nucb2, Cep170b, Nod1, Pof1b, Gramd1c, Tmbim6, Il6r, Afdn, Sec23a,
Mtg1, Tsks, Ncaph, Strap, Kdr, Rnf220, Kctd18, Zfp12, Ptk7, Faf1, Cyth3, C1h11orf24, Ppp2r5b, Synj2, Dennd2b, Dpp9, Dnah17, Actr6, Uty, Lvrn, Nup58, Adamts1, Tmem98, Batf, Camk2d,
Lancl2, Fgfr3, B3galnt1, Pnpla7, Wdfy1, Dancr, Nup133, Patz1, Enpep, Pnpla4, Srsf11, Nadsyn1, Tuba8, Tsg101, Cdk9, Arl6ip4, Opcml, Mmp17, Brd7, Osgep, Tep1, Ppfia3, Zfp831, Usp6nl, Supt3h,
Cybc1, Exosc10, Fbxo9, Hspa4, Ppp2cb, Iqgap3, Ephb2, Plcd1, Ccdc146, Kif20a, Slc2a10, Otud7b, Mrpl21, Epha4, Kansl3, Hpgd, Cyp4v3, Robo3, Il1rapl1, Hexd, Atp6v1c2, Tut1, Pdlim2, Slc17a3, Aplnr,
Rc3h1, Dcaf15, Ptprg, Stk35, Rims3, Cdc42, Arhgap26, Map3k4, Trpt1, Pdgfrl, Pianp, Pdzd2, Pld5, Cox7a1, Sipa1l2, Pcdh10, Fam193a, Sbno1, Ranbp2, Magohb, Ap5m1, Lima1, Iqgap1, Eml5, Fosl1,
Wfdc3, Sars2, Wdr62, Cdk14, Slamf8, Actb, Nfat5, Krr1, Eed, Trappc8, Pdpk1, Crat, Atp11a, Gnai1, Slc27a1, Cyfip1, Arhgef1, Tnpo2, Mical3, Uqcrq, Pkd2l1, Nfib, Polr2c, Itfg2, Uap1,
Hnrnpm, Ltk, Ncapd2, Armh4, Sec14l3, Tm2d3, Ccdc28b, Aasdh, C4bpa, Pacsin1, Ptp4a2, Atp12a, Prune2, Mgme1, Tmc8, Luc7l3, Zfp536, Rrm2b, Mrps11, Lsm14a, Gprin2, Exosc7, Mettl22, Rec8, Ttc27,
Cyp2c6, Ppil4, Map3k11, Sar1b, Sptbn5, Pdgfc, Fancc, Atp6v1b2, Mcm7, Rfx7, Rnf167, Mrpl13, Crb2, Dock6, Nol10, Arhgap28, Mapre2, Zbtb25, Psme1, Faf2, Usp47, Taf2, Mybbp1a, Rbm34, Sim2,
Gata3, Sgsh, Rps19bp1, Lrif1, Gorasp2, Arpc1a, Tg, Ctif, Irak2, Cdc45, Cd36, Adck2, Elapor1, Rgs7bp, Fndc3a, Wdr25, Gucy1a2, Myo9a, Evi5, Pla2g4c, Dock2, Qsox1, Ptcd3, Mctp2, Slc25a23,
Fbn2, Setbp1, Gtse1, Agr3, Iqcb1, Cdc5l, Zmat2, Ms4a7, Mink1, Dym, Epdr1, Hsd17b8, Ctsc, Plekhf1, Tnn, Dock10, Ankrd34b, Rusf1, Osbpl3, Tmprss7, Ehbp1l1, Fermt1, Cdc42bpg, Lrba, Itk,
Smyd1, Mta1, Klhl2, Tmc6, Mrpl1, Actr2, Pcyt2, Pdcd4, Exosc8, Wasf1, Adsl, Ywhaz, Col22a1, Fkbp7, Dpysl4, Telo2, Dgcr2, Surf2, Engase, Kng1, Hey2, Nmb, Thoc6, Smarca4, Sirt7,
Fto, Nid2, Ccdc102a, Ciao2a, Slc12a3, Vps4a, Mre11, Clip1, Tnrc6b, Chst7, Cpsf3, Pptc7, Cd160, Mark2, Aldh7a1, Tulp2, Nbr1, C20h22orf15, Dgkz, Ror1, Fbxl20, Lto1, Babam2, Map3k12, Shisal1,
Nalcn, Dsc2, Zfp862, Sipa1l3, Adam10, Rmnd5b, Dazap1, Katnbl1, Atl1, Fyb2, Itgb6, Plk1, Tapt1, Slc25a17, Cxcr2, Itsn2, Gdap1, Phf20l1, Tatdn3, Trim28, Csf3, Nptxr, Ccdc57, Nmt1, Slc12a8,
Svep1, Hcn2, Tmem39b, Trerf1, Mx1, Selenok, Rhbg, Dph7, Phactr3, Rmp64, Zcchc10, Cib2, Malt1, Slc30a9, Iqce, Elp6, Pias4, Mutyh, Snx7, Caprin2, Unc50, Htt, Dlgap3, Zfp42, Krt39,
Mmd, Clmn, Rnf213, Ovol1, Parm1, Pla2g4f, Syne2, Tbc1d2, Slc9c1, Cox15, Mif4gd, Pdzd4, Rrp1, Dusp3, Entrep1, Abca3, Zfp202, Aldh18a1, Grm8, Wdr18, Rere, Mxra7, Ddc, Col3a1, Npepps,
Or13a1, Klk6, Ninl, Aimp1, Ccndbp1, Pik3r4, Pdcd1, Oga, Cd244, Pomt2, Cwc27, Dnaja1, Kifc1, Nup98, Klhl12, Cyth1, Plb1, Selenbp1, Pak1ip1, Rpap2, Aopep, Get4, Virma, Snx1, Ap1g1,
Slc12a7, Gtf3c4, Tcof1, Myo6, Sumo1, Npr1, Htr2a, Msl3, Aadat, Acss3, Fstl5, Dscam, Rmdn3, Esr2, Shd, Mpp7, Vps39, Stx12, Stx7, Klhl21, Kndc1, Defb25, Lipn, Zfp865, Ackr1,
Max, Trim54, Rtl4, Sertad4, Eif2ak1, Ntng1, Zfp692, Clint1, C4h12orf71, Nup210l, Acsbg1, Col4a1, Erc1, Fam241a, Zfp655, Rbm41, Psd3, Zfand3, Uhmk1, Dolpp1, Tedc2, Vps11, Arl15, Adcy8, Vdr,
Ppm1b, Adamtsl3, Prodh1, Tpm3, Inpp5a, Hdac2, Cdca7l, Man2c1, Pigb, Setd2, Myo3b, Cdk13, Prr13, Krit1, Sdc4, Kifc2, Ptpru, Ap5z1, Zfp827, Tgfb1, Desi2, Rnf123, Slc22a6, Dock7, Sf3b3,
Galntl6, Mthfd1, Plekhm1, Ccdc85a, Slc4a2, Cat, Dbn1, Hdac9, Ankrd27, Tmem63c, Agbl4, Son, Cabp5, Boc, Nup160, Trpv3, Xab2, Plekhg4, Erap1, Hus1, Pofut2, Lamb1, Thsd1, Rps20, Ndufb4,
Thsd7a, Angel2, Pcgf2, Mtch2, Mgat5, Slc43a2, Slco2a1, Ddr1, Cux2, Vps4b, Miga2, Tmem106c, Csrnp1, Spry4, Eif4e3, Triml1, Metap1, Alg10, L1cam, Radx, Ptpn1, Zmym4, Rspo2, Aco2, Adamtsl1,
Cdon, Cdca3, Kiaa0825, Dusp19, Cdk18, Frzb, Pphln1, Adam32, Trip12, Alg3, Amot, App, Rabif, Atp6v0d1, Cebpz, Wdr5, Zbtb11, Plekha6, Pum2, Dgat2, Macrod1, Tub, Spn, Zdhhc15, Slc37a1,
Man1c1, Cul4b, Hecw1, Smarcad1, Tom1l2, Cyp2e1, Cnot2, Polr2e, Otud6b, Tox2, Flt1, Gpank1, Fam151b, Ppp1r9a, Bmp1, Vav2, Bmp6, Alg9, Zc3h7b, Scn4b, Baiap2, Ubxn4, Tubgcp2, Rab3gap1, Rfx1,
Tjp1, Itga7, Senp6, Trim36, Myo18a, Esam, Eif1b, Pnp, Bin1, Nlrp3, Dnajc17, Gch1, Efs, Nsfl1c, Exoc4, Rabl6, Tiam1, Pcnx1, Hnrnpab, Tsr1, Dtx4, Dclk2, C16h10orf71, Ptpn18, Pcid2,
Pi4kb, Folh1, Nudt16l1, Ywhaq, RT1-Ha, Csnk1g1, Rrp15, Zbtb24, Stat2, Cobll1, Pbdc1, Ark2c, Gdpd3, Glod5, Zwilch, Fblim1, Mcm10, Calb1, Capn10, Rrp1b, Usp31, Grk2, B4galnt3, Snd1, Sfxn1,
Nubp2, Ssh2, Edaradd, Pbld1, Daam2, Cdh6, Pip4k2c, Tgm2, Metap1d, Msrb1, Mrps22, Fam89a, Alas2, Hcls1, Acoxl, Ptpdc1, Rassf6, Vwa3a, Pls1, St3gal1, Enpp5, Arl6ip6, Phaf1, Foxr1, Kpna6,
Jam2, Rnf111, Tcp1, Sh3pxd2b, Ncaph2, Wdr7, Syvn1, Trdmt1, Mia2, Otop3, Vars2, Sppl2a, Ttpa, Cacna1f, Mcm5, Reep3, Heatr5b, Mtor, Capza2, Cntnap4, Coxfa4, Slc25a13, Ranbp17, Slc11a1, Nudcd1,
Pik3r6, Pak1, Micall2, Mars1, Mapk8ip2, R3hdm2, Xrcc5, Castor1, Dop1b, Srpra, Fyttd1, Cyp2b3, Miga1, Kiz, Tanc1, Vps53, Fhip2b, Hsf2bp, Exoc5, Wscd2, Cspp1, Pcsk4, Nop56, Cbl, Cnr1,
Fhl1, Baz2b, Dhx36, Hmgn1, Mthfd1l, Tcn2, Ppp6r2, Tmem68, Arap3, Slc10a3, Wnt4, Epb41l3, Rpl4, Mmp2, Myh13, Pcmtd1, E2f1, Tecr, Stra8, Gabre, Itfg1, Ssbp3, Kif3b, Cldn11, Plbd2,
Ywhae, Lsamp, Brms1, Bud23, Med14, Ankrd33, Lrriq1, Stat5b, Gigyf2, Kcnma1, Hspa8, Gbp7, Itgal, Foxa3, Ccdc175, Kdm3b, Pla2g4a, Ptprk, Lgr5, Stag3, Mrpl42, Tmc5, Neil3, Psmb7, Abca7,
Trir, Vsig2, Dffb, Ttyh1, Ankrd52, Dennd1c, Col11a1, Cacna1i, Elp5, Katnip, Krt23, Acvr2b, Taf4b, Bod1l1, Aspm, Cwc22, Dele1, Cyp51, Snx17, Smarcd2, Cenpe, Lyrm7, Ints7, Cetn2, Inpp5j,
Rab5b, Pde4a, Irx3, Sec14l5, Klhl5, Zfp362, Pcyt1b, Hmgcs1, Ppargc1a, Thap2, Eps8l1, Esrrb, Shpk, Pkp4, Snrpb2, Dnajc3, Ccnb1ip1, Slc25a39, Ifi44l, Nras, Fibp, Tet3, Mbnl1, Rbmx2, Bsg,
Spon1, Map2k5, Cotl1, Map1lc3b, Ak8, Zfp496, Ttc29, Polr2b, Rfx8, Epb42, Kctd3, Znhit6, Prkacb, Rpl41, Eml4, Mmab, Coro1c, Slc25a10, Fbxo42, Xpot, Pkn1, Lrrcc1, Kdm5c, Kank4, Cnot10,
Dck, Ralgapa2, Safb2, Actr1a, Abr, Ints15, Nuggc, Bpi, Zfp646, Parp8, Phka1, Kgd4, Fn3k, Lrrc4b, Etv2, Myocd, Elac2, Relch, Hnrnpk, Rnf125, Rcor1, Zfp582-ps1, Fip1l1, Prim2, Slc38a1,
Dlx5, Hgsnat, Dlg2, Ncln, Slc52a3, Plekhb2, Mrps15, Ppp2r1a, Mast2, Thtpa, Ncam1, Mpdu1, Wdr35, Tex261, F11r, Btn2a2, Matn4, Plxna4, Tlcd3b, Pde3a, Nckipsd, Avil, Niban3, Rin1, Tnfsf8,
Tinagl1, Ankrd44, Man2a1, Agpat1, Fbxo10, Dennd1b, Pdcd11, Cct5, Ift46, Gngt1, Rcn3, Stag1, Bicdl2, Nckap5l, Acss1, Tspan9, Ascc3, Top2a, Myef2, Sulf1, Acacb, Synm, Cdk5rap1, Dnaaf9, Dhrsx,
Iho1, Zbtb4, Dusp11, Sgsm1, Cnksr1, Ehmt1, Psen2, Mad2l1, Prpf6, Psmd13, Radil, Naprt, Scap, Scn10a, Tex11, Tyro3, Tbc1d9, Papln, Cbs, Ing1, Dnm2, Dvl1, Arhgef19, Actr1b, Per3,
Ank2, Mto1, Ppp2r5a, Usp54, Eaf1, Fndc3b, Glt1d1, Bicd2, Mapkbp1, Nrk, Ankfy1, Rab11fip4, Abhd2, Tmem214, Tbc1d17, Ppp3cc, Derl1, Icoslg, Sidt1, Wdr47, Arid4b, Kif15, Plekhn1, Smg1, Ankfn1,
Ctps2, Kctd15, Ncoa1, Nin, Znf408, Ms4a6a, Ereg, Plekhg1, Fkbp8, Ogfod2, Atp10a, Igdcc4, Wnt5b, Vps54, Fbxw7, Pnma3, C19h19orf53, Ctsa, Rps13, Tarbp2, Cfap70, Foxo4, Txndc11, Cerk, Brdt,
Slc25a5, Best3, Elf1, Thpol1, Senp7, Atp7b, Oas2, Lsm11, Pigr, Cdk10, Fbxo21, Unc13b, Tbkbp1, Bax, Ccdc25, Irf5, Il6st, Tbx3, Slc35b3, Itga8, Hectd1, Tecpr1, Ccna2, Nabp2, Limd1,
Slc46a2, Ociad2, Grb10, Snph, Gpi, Creld1, Chdh, Tent4a, Sgms1, Clasrp, B3glct, Ddx23, Trit1, Hmg20a, Il12rb2, Sash3, Klhl42, Slc28a1, Pxmp2, Urad, Sftpa1, Celsr1, Flt3lg, Ess2, Sox5,
Cyb5d2, Sap30bp, Kyat3, Trappc11, Vwa7, Depdc1, Prtn3, Klhdc4, Esrra, Cd3e, Med12, Ppp1r16b, Usp46, Alcam, Ftcd, Ttc14, Scamp3, Blvrb, Atp2a3, Dpp4, Mrpl52, Nrxn2, Padi6, Sec24b, Fsd2,
Pls3, Wdpcp, Cdk8, Robo2, Mrpl9, Gldn, Slc5a8, Zfr2, Deptor, Crnkl1, Idua, Cd276, Cep43, Xpnpep2, Pdgfra, Klhl17, Usp10, Pask, Plrg1, Npsr1, Sigirr, C2cd2l, Ugt3a1, Ptprs, Etfb,
Rft1, Nek7, Cfap251, Dgkg, Pus10, Noxred1, Calm1, Ppp4r4, Tdrd3, Dop1a, Ssr2, Zzef1, Ubl5, Rnf122, Parp12, Psmd6, Kat14, Emd, Cav1, Oip5, Fmnl2, Slc16a1, Syt17, Fbxo3, Tdp1,
Slc22a15, Cers2, Qdpr, Mynn, Pou2f2, Hsd17b14, Dnase1l3, Scnn1a, Mettl3, Stk11ip, Tpx2, Umodl1, Cabyr, Rps6kc1, Naca, Psmg1, Tab2, Sorbs1, Fhad1, Mesd, Pan2, Palm, Diaph1, Nelfcd, Gli3,
Med6, Arap1, Prkca, Anapc5, Zmat3, Polr1b, Naglu, Eif3i, Prickle2, Snrpg, Ppig, Gxylt1, Gsk3b, Qrich1, Wrap53, Ptprb, Pgap6, Hid1, Tmem161b, Map3k5, Plxnc1, Il10ra, Nt5dc3, Armc9, Mysm1,
Agbl1, Jhy, Gabpa, Dao, Kif13a, Lrrc27, Papolg, Itgad, Fam177b, Dennd4c, Xpo1, Zfp106, Rap1a, Ces1d, Stk39, Kin, Dnah10, Plekhg2, Cdc27, Ahr, Jaml, Exosc5, Nuf2, Lpgat1, Slc26a8,
Ppp6c, Exoc3, Smg8, Ak5, Shprh, Cnst, Arrb2, Rnf25, Myo9b, Gadd45g, Vps41, Bms1, Ddb1, Slbp, Kmt2b, Cacna1b, Slc29a2, Srsf5, Mtmr14, Fis1, Ccdc106, Col14a1, Med13l, Nmnat2, Pde9a,
RT1-CE16, Rhot1, Cpne3, Ttc39a, Kcnj16, Fam110b, Kdsr, Pkp2, Madd, Kdm5b, Sema6c, S1pr2, Pygo2, Inpp5b, Rbl1, Tbc1d23, Mmp16, Fabp4, Zscan18, Tacr2, Apbb1ip, Pou6f1, Rims2, Mest, Uvssa,
Zfp9, Mycbp2, Homer3, Tbc1d10a, Donson, Arhgap35, Poldip2, Tubgcp3, Clk3, Cdca4, Msl1, Pcnt, Myo1h, Tmem87b, Dzank1, Pea15, Rreb1, Hmgcll1, Adamts17, Sestd1, Erich6b, Zc3h3, Pim1, G3bp2, Cuta,
Dis3l, Trappc4, Grb7, Prex1, Rgs18, Hmbox1, Vstm2l, Ndufs4, C10h16orf89, Rbl2, Tbc1d19, RT1-DMb, Gk5, Nccrp1, Cobl, Ascc1, Rnf7, Slc9b2, Nr1i2, Chrm3, Csgalnact1, Dlgap4, Agbl5, Sft2d2, Scyl2,
Ube4b, Rhbdl1, Zfp473, Fmn1, Dnajc22, Rps3a, Ankrd16, U2af1l4, Tmem154, Zfp462, Mgst3, Zfp512, Mavs, Vdac2, Tmod1, Atp6v1a, Pygm, Prpsap1, Snx29, Bckdhb, Ecpas, Serinc2, Slc34a2, Prim1, Utrn,
Prpf38b, Nsun4, Nipal3, Eif4g1, Atad5, Rbbp6, Tll2, Atf1, Armcx4, Pdk4, Elp2, Mex3c, Pcdh15, Nlrc5, Ccdc40, Cfap47, Odr4, Bcar3, Hyou1, Rbmx, Snx14, Skic2, Shank3, Tmtc1, Eya3,
Sox6, Plppr2, Mrpl10, Lgals12, Abi3bp, Sfrp1, Tbck, Slc35f1, Epsti1, Abhd12, Rnf138, Entpd7, Tmprss4, Capn15, Rbm25, Qars1, Rnf17, Cdkal1, Irf9, Bbs4, Gcnt2, Metrnl, Col5a3, Hltf, Sft2d1,
Pmepa1, Septin7, Thrap3, Nrcam, Cop1, Pip5k1a, Tmem134, Nudt5, Exoc1, Gbp2, Nkx3-2, Anks6, Tollip, Atxn7, Dctn3, Cldnd1, Trmt2a, Epcam, Snx31, Skap2, Insc, Utp18, Thoc2, C7h8orf33, Slc4a4,
Ubr1, Dclre1c, Ulk4, Serpinb13, Ranbp3l, Rpgrip1, P2rx1, Pcnx4, Mettl25b, Nudt14, Tut4, Aida, Entr1, Eif3b, Uxt, Oxnad1, Adgre5, Chd1, Nup42, Mrpl11, Erg, Epb41l4b, Paxip1, Slc5a2, Tars3

Identifier: DOID:1324
Synonyms: cancer of lung; cancer of the lung; lung cancers; MAP3K8-RELATED CONDITION; PPP2R1B-RELATED CONDITION; pulmonary cancer
Parent terms: is a respiratory system cancer; is a Lung Neoplasms
Child terms with annotated genes: bronchus cancer (2284); lung carcinoma (2293); pulmonary blastoma (5); adenosquamous lung carcinoma (1); pulmonary neuroendocrine tumor (2); lung metastasis (32)
